Organism: Xenopus laevis
Source: Gene Ontology annotations
Aspect: biological process
Evidence codes: IEA electronic annotation

Genes annotated directly (1):
- vsig4.L (V-set and immunoglobulin domain containing 4 L homeolog): acts upstream of or within, IEA

GO term: negative regulation of macrophage activation
Any process that stops, prevents, or reduces the frequency, rate or extent of macrophage activation.
Identifier: GO:0043031
Synonyms: down regulation of macrophage activation; down-regulation of macrophage activation; downregulation of macrophage activation; negative regulation of macrophage polarization
Parent terms: is a negative regulation of leukocyte activation; is a regulation of macrophage activation
Regulates: negatively regulates macrophage activation
